Organism: Sus scrofa
Source: TISSUES (Jensen lab), experiments channel; confidence from 1 to 5 (part 3 of 3)
Aspect: BrendaTissueOBO

Genes annotated directly: confidence 1, Array, continued:
PGM1, AGAP3, EMILIN2, DPP10, LOC100521688, AOPEP, MAP3K20, FGF8, STARD13, CLEC7A, PDE1C, TAF12, UBR3, YPEL1, CHDH, RWDD2A, CHFR, USP37, GUCY2D, ACE2, LOC100516511, SAV1, BRPF1, EGFL8, PLPP5,
TMEM43, SUV39H1, NEFL, LSMEM2, DCBLD1, IL17RC, RFC3, NPSR1, LOC100525346, TVP23C, PSMD3, CMTM7, PROM1, PPP1R35, LOC102166678, HMGXB3, S100A2, TERF2IP, RCL1, DIPK2B, PWP1, B4GALT3, BACH1, SUMF2, PLIN3,
COLEC10, LOC102161654, STBD1, TANC2, DNAJB14, MRPS15, CIDEA, ZFP92, GATA6, CYP27A1, CLEC19A, NCAPD3, CCDC88A, DMTF1, ALG12, SNRPD2, RASL11B, DEGS2, DEPDC5, OLFM1, ADGRB2, PLK3, TIA1, POLR3C, PPP2R2C,
ARHGAP21, SPTAN1, GUCY1B1, DPYD, WDR12, DNAJB4, CA13, MED17, STARD3, LOC100155759, A0A287AW63_PIG, BAHD1, TGM2, PPP1R12C, TSKU, SLC38A12, ASAP3, VRK1, APPL2, CD3E, TXNRD3, THY1, BPIFB2, KLC4, BAG4,
PDZRN3, SGTB, ZAP70, SNW1, DGKQ, AEBP1, GLRX3, GPR176, RFX3, USP10, CCDC125, P2RY14, HSD17B1, PTCD2, AKT1S1, MYCT1, CNKSR3, OSR1, RUNX1T1, BCS1L, BPIFA1, IFFO1, TCHHL1, RBSN, SNX30,
THAP12, TLR6, LOC100154757, EIF2B1, MAGI2, FOXA1, DLL1, RBM14, SGCA, EMC1, OSGEPL1, NEK9, LRRC57, NOXA1, ORC5, SEMA4D, PPP6R3, NPW, NTN4, C2orf72, RAB3B, DYNLT3, IGF2BP2, GZMM, SCRT1,
RUNX1, TBC1D15, RNF2, ST3GAL1, TNFRSF18, RPS6KC1, F1RIK6_PIG, KHK, CMAS, CENPA, A0A5G2QQM5_PIG, SLC2A13, ZNF362, ASPHD2, ORMDL3, TRIM3, TIMM8B, STAG1, SLC2A11, RCN2, ZDHHC2, SFTA2, RECQL, PSMA2, CGREF1,
NME6, TAF1A, LOC397380, SLC25A13, ACADSB, NUP107, FHOD3, F1RN91_PIG, TBCCD1, HACL1, SVOP, TCTN1, CNTLN, PIR, CACNG8, SPATA20, MIA3, PRKCG, RFX1, CFP, MIR99B, SELP, HEXIM2, RINL, TRPM6,
RPRD1A, SIRT7, GPATCH1, RCOR3, POLR3F, TNRC18, PTPRD, IMPA1, GOLGB1, C18orf25, EIF2AK1, LEMD3, ADGRL1, DDX21, EFL1, KIF11, IL33R, MAML3, BRIX1, SELL, HEXA, FKBP15, ADAMTS12, IRF6, DONSON,
OSBPL6, SEC22A, TLE2, IGSF9, PTPRH, ACOT8, MTMR7, PPP1R14C, LOC110258620, ALKBH4, SLC2A10, ST8SIA2, MRPL53, BOD1, FAM114A2, SLC25A34, PITX3, VPS72, INSYN2A, MRPS30, PJA2, RFWD3, NAPG, GABARAPL2, RAB8B,
CARHSP1, MRPL1, PARD6G, TRIM41, LOXL4, ATP6V1G2, LOC102158693, ASB3, CASP10, TUBB1, CCL2, XRCC6, HELQ, FLNC, TMEM222, TUBB2B, IMP3, FMN2, OGFOD2, EDC4, FOXQ1, TMCC1, RMDN1, LOC106510284, GTF2H3,
TCN2, TRPS1, WNT2B, IGSF1, SLC68A1, KCNQ4, TSPAN11, EMC3, PDE1B, CAPRIN2, REM1, DEPP1, APOE, FOXP3, EBNA1BP2, CDK20, JAG1, SKIC8, RIMKLA, LOC100519710, ATP1B2, ZBTB10, SH2D7, I3LND9_PIG, TRIM47,
CREBZF, C1orf53, FGF21, COL4A6, NHEJ1, EN2, ZFP30, TMEM109, SMAD9, NPEPL1, PGM2, SLC46A3, MSI1, CNRIP1, SPTB, KRT72, RBPMS, RHBDF2, IMMP2L, CXorf38, NDUFAF3, ERGIC3, NCKAP5L, SOWAHB, LRRC73,
CECR2, WDR59, SPICE1, CDCA7, SHISAL1, FRZB, TFF3, SEMA6A, WIPI1, RYR2, UBE2QL1, TTK, NANOG, HMGA2, TNFRSF1A, LOC100158167, ITGA11, KRTCAP3, AMMECR1, PGLYRP2, PREPL, ARHGAP39, NDUFAF2, CD248, BTBD1,
THAP5, ANGEL2, KATNB1, CEP89, CIB2, TASOR2, PSME4, SORCS1, GAMT, RPL3, CDH11, RNF125, DACT1, SNX25, ATP1A4, MTFMT, SEPHS1, PRRG2, RRAGC, GSTK1, KRT15, ZC3H12C, NELFB, RBM19, ADPGK,
DIO2, PIP5KL1, KLHL13, RNF19A, KLHL14, RPA3, MPDU1, CCNQ, PRSS55, TBC1D10A, WNT4, ZNF7, PITRM1, ARHGAP45, DIP2B, C15H2orf69, ABRACL, MPP7, CSMD1, OR4K2, ZC3H6, DCX, PKIA, HNRNPLL, DYNC2H1,
CIAO1, CCL28, HSD17B2, OGFRL1, NFRKB, POLR1F, KIF3B, LOC100622590, PLA2G1B, DOP1B, NHSL3, HEATR5A, TSNAX, ATG9A, SLC38A6, UBA6, GTPBP1, GORASP1, GDAP1L1, NEDD1, PLOD3, TTC22, FRMPD2, SLC19A2, KNDC1,
BOK, NES, SEC16B, TDRD1, SLC32A1, ZFYVE1, NUDT21, PLPP4, CTRB2, ABCB1, ATL2, EIF3J, TMEM167B, MID1IP1, NR2C2AP, WDR25, ENSA, HIP1R, COL4A2, CHST12, IRAG2, MRPL28, HELLS, LOC100152710, HSD17B10,
CIDEC, MBTPS2, GRAMD4, CELF1, UTP14A, TMEM102, RBM7, ORAI3, SREK1IP1, LINGO1, STK3, PTPRG, I3LLG5_PIG, GOLT1B, WDR62, CFAP65, FASTKD3, PYROXD1, PDK2, DPEP1, RGS4, WDR37, KLHL29, MTCP1, ZC3HC1,
DZANK1, TMEM198, ANKRD28, GNB1L, ZDHHC17, ZNF674, EAPP, FBXL6, IPO11, PAQR5, ACOT6, TMEM278, CFAP70, SPNS1, PTPRJ, TTC24, SLC16A13, POLR1B, SLC71A1, UBE3A, ALG5, FTSJ1, SLC35E2, LIN52, HS2ST1,
CXCR4, EEF1AKMT3, STX4, P2RX5, APPBP2, TMEM175, MX2, SRCAP, SYCE2, BCAR3, SOCS6, WDR7, GMPPA, GIPC2, NIPSNAP1, DCLK2, TP53BP1, SLC15A2, H2AC1, SH3YL1, HOXB2, GALNT5, MGAT4C, WNT5B, E2F3,
SLC28A3, FIS1, TBX19, BHLHE41, ZNF48, SOX21, NUB1, NR2F1, R3HDM1, CCDC66, KCTD17, CCN1, TP23, THG1L, METTL16, I3LFU3_PIG, ME3, SMARCD1, INTS11, TOMM20L, NSUN3, USP18, EMG1, EFCAB14, SPRYD7,
TNS4, HSF1, OR10Z1, MARVELD2, COG1, ENOX2, SHPK, AUTS2, CEP170B, FAM3A, MIR324, LOC100521877, ZFAND2A, FLT1, KCNE3, TINF2, PRPH, TMTC3, MIOS, NAA38, DNAJC21, E2F5, UBE2Z, CYP21A1, MIR124A-2,
DGKD, MIDEAS, POLR3D, LIMCH1, UBQLN4, ITGB5, NCAPD2, RILPL2, PCYOX1L, ZNF318, LOC100516084, MTA3, UPP1, LOC100154979, F1S6W1_PIG, LOC110259104, IHH, MOSPD3, ARL2BP, BIN3, MIR411, TMLHE, CDH23, RAB30, VPS13A,
SIN3A, PLCG2, VPS26C, ZNF268, PLCH1, SCYL3, PIGO, KCTD3, TRDN, SYPL1, NMNAT2, SNAP29, POGLUT1, MRPL2, USP45, MPLKIP, USF2, ZDHHC7, PEX6, GRIPAP1, TATDN1, SFXN3, JAM3, RBKS, SNF8,
MOB4, GAN, ARHGEF25, DOCK2, GFAP, CCDC102A, C12orf49, STK33, MPPED2, MRPL19, RAP1GAP, TRABD, SLC51A, SOST, FGGY, PPP6R2, REC8, TSPAN13, C1orf74, GUSB, SMAD2, DOCK9, DPCD, ARIH2, NEFM,
TEX264, ANKRD6, CHMP6, MTF2, ME1, LSM14A, FGD3, EFNA5, PTCH1, FAS, RPL10L, REXO1, EXD2, MSL2, ARHGEF1, PITPNM3, UBE2L6, ALKBH8, CCL4, GPAA1, IGF2BP1, LARS2, FXR2, NUDT5, TMCO1,
RTCA, RACGAP1, CSK, RPUSD1, MTERF3, ITPRIP, IFIT2, PSMD11, TXNDC17, RLF, PAF1, FAM204A, EMILIN3, ZNF521, CXXC1, RORA, JPH4, CLASRP, UBE2A, BCL2L15, PRPF39, NBL1, GAS7, I3LQ36_PIG, PATZ1,
LSAMP, DYNC1LI1, PPIL4, SLC25A16, KCNK6, WDR38, CYSLTR2, SLC2A6, KIF7, MIR192, CYTH2, LOC641352, PWWP3B, EIF2D, SLC47A2, RUVBL1, HMGCL, MYO9A, ZNF770, CYP2J34, GSTA4, PDIA5, ZC3H4, KDR, FJX1,
GABRB2, LANCL1, TTF2, FGD5, POLR2J, RPL21, FAM110B, PSD, ZDHHC14, GTF2E2, BLOC1S2, FHDC1, GGT1, SLC12A9, SNX1, MED24, NCLN, C14orf119, PARP11, CDK5RAP2, SLC10A3, MAGOHB, ETV1, RNF170, SNX29,
ATP5ME, KIFC3, ZMYM4, ABCA3, PROCR, SSR1, TSFM, VGLL4, NOB1, PRDX4, EIF4ENIF1, GRAMD1B, RPP30, LHPP, TMEM154, ASPDH, ZNF740, DSTYK, CALCOCO1, GPD1L, NDOR1, DNAJC13, SPAG1, CACNB3, RCC1L,
NUDT17, MTX1, SBNO2, PAG1, DDX55, UBE2T, DNAJC15, DMAP1, ADAM12, NRARP, LOX, PRKAR1B, SEMA3D, RNF41, RPL22, MTRR, PABPN1L, NTPCR, BICC1, LRRFIP1, DCAF17, DEF6, EHD4, SNX14, ZXDC,
MTHFD2, ANAPC15, GRK7, NKAP, CTPS2, PPM1G, SLC25A26, GON4L, TG, A0A287ATV8_PIG, ABTB3, ADGRD1, NGDN, PDCD5, PEAR1, OSCAR, LOC100511937, PLEKHG3, NCOA4, RASAL2, ASPH, PCDH17, SNRNP200, MMS22L, UBA5,
ZMPSTE24, ACER2, DDX28, KCNJ2, RGL1, PEG3, P4HA3, HRH1, SBDS, NADSYN1, INTS3, COL4A4, CNPY3, AMPD3, ASB7, RECQL5, CAPRIN1, TMEM39A, LOC100522130, TRIM66, TMEM165, MBTPS1, ISX, SLC27A3, ZNF511,
TBC1D30, DGUOK, CELA2, MIR338, ZMIZ2, SEPTIN1, TIPE3, WRN, ARNT2, ALKBH6, TNRC6B, EPB41L3, SESTD1, TNXB, BRPF3, DUSP10, CCNYL1, PCSK4, VSTM4, MTMR14, SYNJ2, PLD1, EXOSC2, ILDR1, RASIP1,
STIM2, MYPOP, CHCHD5, THBD, CILP, SEC61G, CDC123, TOX, VAT1L, CNPY2, LRP2, ERCC8, TPT1, SF3B6, ZNF648, DDX54, COG5, AMIGO1, RBM48, PIP4P1, MRPS24, RRS1, TMEM117, UNG, CLMP,
THUMPD3, BLM, FOS, LOC110259001, IPO9, GPSM3, POLR1D, MNX1, LOC106506400, LRRCC1, ATP2C2, MINDY3, UPF2, EXOSC1, PPP1R3B, ENTR1, MYNN, RCBTB1, ABL2, SPOP, STARD7, MORN4, FLVCR1, HPSE2, TMEM63A,
TMEM65, SLC35B1, IL17D, ATOH8, WFDC5, CAMKK2, DAGLA, HMX2, DHCR7, GLCE, PTPN7, LOC100624086, STK38, HYKK, ADCK5, ICE1, SELENOM, MICALL2, TTYH3, GPR180, APOO, CRLF3, MREG, LOC100157018, RAB36,
LOC100627167, TCAP, PCIF1, GRB10, PFKFB1, KLHL35, AHSG, PROX2, AP3S2, TMEM52, TFEB, DLEU7, PIGZ, KIF20B, PPAT, GMNN, ENTREP1, TMEM242, SHPRH, LOC100512549, F1S975_PIG, IL1B, PILRA, THNSL1, NASP,
WDR19, ZNF512, ACSL1, UBXN2B, ITFG2, NKX2-1, SMAD3, CHODL, VPS41, NEK1, LRCH2, KLF8, LEPROTL1, LHB-2, CTBP2, C2orf73, AHCTF1, RHBDD3, C1QTNF2, SNORC, FOXA3, GNG14, RAPGEF5, SKAP2, ADAMTS20,
PSMC2, FLAD1, FBLN2, NCBP3, WDHD1, PRR15, VLDLR, BCL9, ELP1, CAMK2N1, WRAP53, SLC22A3, KCNC2, ATXN7L3, GMPS, MLH1, PPARGC1B, VPS53, NSD2, DMRTB1, RETREG1, TMEM127, CCL24, SELENON, IQSEC1,
POPDC3, ZEB1, KMT2B, RALGPS2, LPIN1, FOXA2, GPAT3, TIAM1, PKP4, NRIP3, TBC1D17, ARSL, NDUFS5, FBLIM1, TUB, RELN, CLNS1A, MYH15, ALKBH2, UNC119, OBI1, DPF3, USP19, MCMBP, NEDD4,
COP1, TMEM145, PLEKHG2, MAD2L1, BCCIP, EXOC3L4, B4GALT2, BCL7B, TMEM79, KHNYN, HSPG2, SLC45A4, ABCC2, LZTS2, TST, WDR43, PJA1, DCUN1D4, ARHGAP17, FAM149A, PHYKPL, SPG7, GFER, SLC5A8, GASK1A,
CEP57, L2HGDH, PIGQ, PEX13, RAPGEFL1, FSCN1, GPAM, LGALS7, ESRRG, HSF2, HOXB5, SLC7A8, CYBC1, TRAF5, HOPX, SHANK1, A0A5G2QKY7_PIG, AP5S1, CUL4B, MDN1, OPA1, RPL26L1, MRPL43, VCF1, ALG14,
KLF12, KCTD1, NSMCE4A, CRYGN, PIP4K2B, CENPK, STOML2, PRPF4, ANKRD42, LRRFIP2, FOXI1, MSH2, C5orf34, NMUR1, CLDN11, PRRC2B, SDHD, MRC2, PUM3, DHRS4, PLEKHM3, B4GALNT1, LDLRAD2, TMEM51, CADPS2,
PACS1, CELSR1, CNTN1, ZRANB2, CHCHD4, HHEX, RFLNB, PTPRB, CRNN, ADAM22, BSDC1, KSR1, KANK1, INPP5F, MRAS, AK4, CTTNBP2, CIAO2B, BICRAL, A0A5G2QED1_PIG, RAD54B, NUF2, TMEM204, LONRF3, RIMS1,
ERLEC1, C3orf18, RASGEF1A, SKA1, TEAD4, NUBP2, SMG6, METTL21A, EXTL3, A0A5G2QZE0_PIG, MAST2, ALDH16A1, MRPS18B, PARL, RNF144B, TENM1, SEC14L1, POM121C, SLC9A6, LOC100513800, SKA3, LOC100124654, CARD19, NEXN, NCOA7,
SEC13, AGA, CCDC22, SYT11, OXCT1, MAPKAPK3, LMF2, HOXB3, PKIB, SRSF9, ACADM, ZFC3H1, DBP, RNF217, MYBBP1A, DLGAP2, UTP4, URM1, AMIGO3, ONECUT2, SUPT7L, POLL, AGK, XK, CSNK1G1,
GPN1, LAMC2, SLFNL1, GRAMD2A, PRMT2, LOC100518330, ELF2, RANBP10, P3H3, PTGER4, CADM4, LOC100153093, MAK16, NOTCH4, CXCR6, EIF3M, NSUN4, ZNF862, LOC100154128, PTPN21, GDPD5, PIGV, ACAT2, UFC1, PLBD2,
NFX1, ADNP2, NMNAT1, SLCO1A2, STAM, NEURL1B, RNF40, COBLL1, THYN1, ABL1, DENND11, RICTOR, ZNF143, FAM168A, BAK1, IKBKB, CLN8, DPH5, VBP1, CTF1, CD80, PYURF, MIR105-2, QSOX1, FOXP4,
NCS1, PNPLA8, GLIPR2, NEK6, GART, FUT9, TCF15, PLK2, STX6, PAPPA, CA5B, SPNS2, HAUS6, BBS4, MTFR1L, CD276, PGS1, CCNB2, C8G, IKZF5, PFDN2, NNAT, RPS6KA5, MGAT3, BTD,
PI16, SLC25A27, SUFU, MRPL35, DENR, PDE7B, TSEN15, RRP1B, HIC2, XRRA1, ORC4, LIPE, KIAA1549, TRMT2A, MRPL13, MLKL, LOC102158088, SAMD5, ZBTB26, PHEX, SLC66A2, RMP64, TTC4, MTIF2, TSPO2,
HDGFL3, TOX3, PRRC1, ANAPC5, TBC1D14, ZNF536, VAMP1, HABP4, TREX2, EBAG9, POLD1, ANAPC13, LOC100523244, ADAMTS19, CORO1A, CAMSAP2, FTH1, TMEM239, RASSF4, FBXO48, LPCAT1, DHRS1, RAB15, BAMBI, GEMIN5,
MAL, SLC35B4, LOC100522401, BAG3, PHACTR2, DHX8, PTCRA, KCTD20, LETM2, PRR30, KBTBD7, MSR1, VKORC1L1, RBM17, VPS13D, PCMT1, NAGA, RBM10, RTF2, NUP155, ESM1, NUP188, RANGAP1, LNX1, CYP11A1,
COL17A1, LOC100522569, PPP1R9B, PHF10, LIMD2

Genes annotated directly: confidence 2, Array (2385):
TMBIM4, TET1, NHERF2, RNF149, ZBTB38, PCCB, PPARD, RHOH, KMO, CCSER2, LCP1, C1QA, EVI2B, TIAL1, ITPR3, SUSD6, VAPB, BNIP3, KIF13B, LGALS2, LATS1, EDEM3, KDM2A, YBX3, CLSTN1,
RHOB, FRY, BTBD7, SDCBP2, SRSF6, GNG10, MICAL2, EPHX1, QDPR, LRP6, MAP3K1, CHMP4B, RCSD1, NT5DC1, ILK, KIDINS220, ARPC1A, JUP, TP53INP2, UBR4, SDK1, TIMP2, RAB31, NRP1, ZDHHC3,
GALNT10, PLEKHB2, SNRK, UNC5B, ANKLE2, DROSHA, TNKS, DR1, UGCG, ERBB3, BMPR1A, CKB, THOC2, HADHA, LOC100739719, TRAM2, SLC25A44, SNU13, SENP1, LOC100626318, SLC40A1, FRMD6, SNX3, CDH17, RGPD4,
HSPB6, H2AC21, EGLN3, ADNP, AGO1, FURIN, PXMP4, ENTPD6, CMIP, C1QTNF6, GOSR1, PDCD6IP, TM9SF2, SPAST, MLF2, MED6, ECHDC2, PEX1, SLC9A2, EGLN1, RHPN2, RYK, HPGD, AMZ2, MED13L,
OGT, CHUK, ACTR1A, CNNM2, USP30, DYRK1A, TET3, F1S0K0_PIG, TMEM45A, TNKS2, ATF6B, MAPK6, SEC61A1, GBA1, TNRC6A, ABI1, HELZ, SPTLC2, CYGB, DPY30, PRKCI, MYO1E, ANXA4, MGST3, USP32,
ACO2, KCNMB1, COX7C, SF3B3, MEGF6, ZBTB41, SLA-11, SPTLC1, BTAF1, AQP8, MARVELD3, SAR1A, SLC6A8, TRANK1, TSPAN7, VPS29, CIDEB, SEL1L3, PIGN, RAB14, PGD, RAB6A, PABPC1, SLC7A7, TCP1,
NXF1, TAF4, MADD, CFH, TMEM254, RSC1A1, POLR2B, PUM2, STAU1, PTDSS1, FBP2, PRPF40A, PARVA, RRAS, M6PR, EXT1, PDE5A, EPB41L1, PFN2, ITGA1, MEF2D, ITGA6, CDK18, NAV1, FYN,
STIM1, EPB41, PPP1R9A, CDKN1B, CASK, SETD2, PCMTD1, HSD17B8, ST13, RFK, WTAP, RNF11, STRN, ARAF, FCGBP, RABIF, ELOVL5, PGRMC2, CCNH, UGP2, SLK, UQCC2, ENTPD5, BTG1, SMAP2,
MAP4K3, CD79A, PRDM1, SLC4A7, PIP4K2A, LRPPRC, LYN, USP22, JMJD1C, CD37, MANBAL, FAM13A, EIF1AY, KLF7, TPR, RAB23, KRAS, MGA, DYRK2, CHI3L1, GFPT1, AKAP11, NCOR2, USP24, RMND5A,
MRPL39, ARL6IP5, HGSNAT, GP1BB, ECPAS, ATP11B, PPP4R3A, GSK3A, ATXN3, B3GALNT2, CNNM4, ANXA6, LARP4, RAPH1, CPEB4, SLC16A1, TMIGD1, ATP11C, SCARB2, KCMF1, NCOA2, ANAPC16, SCD5, TJP1, TRAPPC8,
ATXN1, MRM1, CTSB, LOC102164863, STXBP3, RBM15, SLC25A11, SNRPA, RSPRY1, PCK1, LOC100514909, LIMS1, UBXN1, PDCD1LG2, KIF5B, GRN, JPT2, PGAP6, SLMAP, HACD2, NBR1, PTPRK, ITPA, SH2B3, TOR3A,
CREB3L2, KDM1A, GFUS, TUBB4A, ACOX1, CAND1, RFC2, TRAPPC9, SLAIN2, POLR2G, TLK1, BLNK, EPCAM, HDAC1, RPL6, LOC100517166, SELENBP1, DENND5A, SMPDL3A, IVNS1ABP, EPC1, ADGRG1, B4GAT1, POC1B, BUB3,
PLXNC1, BPNT2, C3, KMT2A, PTTG1IP, CCNG1, CHD8, FGD4, FLNB, FUT8, NELFE, MAPK14, TMED4, BSCL2, SRSF4, KIT, SLC39A9, SMTN, TSPYL1, SSB, ERLIN2, UCHL3, TM9SF4, EHF, GPD2,
LRP10, EIF4A1, MGLL, KLF4, VDAC2, DUSP5, ATP2C1, BCR, FAM120A, MAPK8, DDAH1, ILRUN, PRR13, ASAH1, GORASP2, TPM2, ZYX, NF1, KLF3, PDPK1, PLPP2, MAGT1, USP15, RFX7, IRAK3,
NDUFB2, ZNF664, ADD1, FRK, NIPBL, XIAP, TMEM214, IL17RA, RC3H1, FBXL20, XPO6, GLCCI1, WDTC1, CCDC43, PGP, CLTC, CREBRF, VDAC3, DEK, FRRS1, HDAC7, AMT, PAN3, UQCRC2, PLSCR4,
CDS2, AUH, FBXO33, MAP3K7, PPM1L, EEF1B2, ROCK2, LDLRAP1, LIPA, TSPYL2, MCL1, SRSF11, GABBR1, CPSF6, NSD3, CDC27, ATRX, AKTIP, KIF1B, NCK2, SPRY1, SIK3, LTA4H, PARM1, CDC42EP3,
PHF20L1, TXNDC12, DTNB, STRADB, SMNDC1, F1RW79_PIG, TNC, H1-3, FFAR4, KDM6A, PLCB4, TMEM131, CTSA, RHOJ, PARP3, TPD52, CTIF, IREB2, ZFYVE21, ZFP36L1, RCAN1, CFTR, TXN, SLCO2A1, ITIH5,
ANXA7, ZBTB11, GALK2, SRPK1, CNDP2, CTDSP2, DCUN1D3, UBALD2, CILK1, RALGAPB, TUBG2, SEC23B, ACP5, BAZ2B, WFDC2, OBSL1, ANP32A, PSMD12, MMADHC, DICER1, MKRN1, NHSL1, PTPRA, ASXL2, MKLN1,
RBM39, RXRB, RNASET2, TET2, ARID1A, DXO, PDE8A, TMEM236, DGCR8, CAVIN3, LAMA4, FGFR2, RBBP6, CES1, FOXO1, ELF4, PSMC5, PPP1CB, SHOC2, GPAT4, HNRNPK, LENG8, KMT2C, SPO11, UBFD1,
PSAP, GK, ELP3, GCNT3, TRAF4, KCNK1, PFKL, TACC1, ATP9B, GNAI3, C6orf89, SYNJ2BP, KDM5C, LRCH4, NFIB, NIFK, CD84, VCP, GOLM1, BAZ1A, ABCB7, MMP1, LBP, USP4, HSD11B2,
LONP2, NKRF, GRIA3, PPP2R1A, HIP1, SEPTIN11, NIBAN1, CPD, ZNF217, PRP4K, CALD1, TENT5C, KIRREL1, MAP2K4, PSPC1, PITPNB, BAG1, SNX9, SF3A3, SERPINH1, SF3A1, CMBL, ROMO1, MYH14, ATP5MF,
CTDNEP1, F1S4M2_PIG, TMEM141, RPS27, ACTC1, RPL36AL, BFAR, GNB2, PRRC2A, SLC49A4, SLC6A14, KLHL24, NARS1, PPP3CA, LMAN1, FLOT1, ZC3H14, STAT3, ABCG2A, TPM1, ARL6IP6, PGAM1, F1RHI4_PIG, PRIMA1, ssc-miR-150,
CLDN7, PLEKHA6, NAA50, CSTF2T, NR1I2, TMEM144, ATP5PO, GSC2, TBCD, TMEM47, PRKCE, DCAF7, LOC100623255, YIPF3, LOC110257935, EPS8, ABCE1, SHISA5, ARFGAP3, PANK3, S100A11, PIAS1, SLC9A3, TIMM50, ELOB,
PDHA1, WHR1, LRRIQ4, PPIL2, LUZP1, EML4, HERC1, ASIC1, DAAM1, LYPLA1, OGA, PDGFRA, SGK1, SETD3, IKZF3, RER1, KREMEN1, GSK3B, TXN2, COL11A2, TMEM54, TSPAN3, DSG2, CD2, COMT,
RAD21, NXT2, EFTUD2, CRYBG1, VIL1, RUBCN, DDX6, SMARCB1, ATP5PB, TMOD3, CBL, IMMT, VAX1, CACHD1, TC2N, SNX17, GHITM, ATP8B1, AP3M1, POSTN, MX1, AKAP13, ACTN4, KAT6A, LOC100515348,
GLRX5, PLEK2, SERINC3, NFKBIZ, NDUFAB1, PARG, PXK, SLC38A9, RAB18, RAPGEF2, KDELR3, WDR55, TMBIM1, NDUFA12, GLS, GOT2, FUBP1, GDI2, KALRN, MDM2, DUOXA2, BZW1, SLC22A17, SLC39A14, AFF4,
NPC2, XRN1, ETHE1, AP2M1, SLA-DQB1, PNP, SLC30A7, TNFAIP3, ST6GALNAC6, CDYL, IFI30, NCSTN, LOC100515534, COL5A2, AFTPH, DPM1, SOD2, IVD, ARPC1B, C1orf21, TBL1XR1, TAOK3, HSPH1, CCNI, AGER,
ENOPH1, EDF1, DENND1B, LAMA2-2, ZBTB22, MBNL3, S100G, THSD4, PAK1, WSB2, DENND4C, A0A5G2QCF0_PIG, PPIB, PTPN13, ARFGEF3, ARHGEF2, NPEPPS, CTNNB1, EEFSEC, FXR1, NPC1, NOP58, THBS1, REPS1, ARHGAP5,
PIK3C3, COPA, NAGK, ARHGEF9, DCTPP1, MPHOSPH9, CHGA, SPATS2, NAA15, PSMB1, PARP16, SCAMP3, RUNX3, ACTR1B, CNOT1, AMOTL1, ZDHHC20, NPPC, CETN2, KHDC4, C1GALT1, ZMYM3, DAAM2, AIDA, FCGR2B,
SNAI2, NRAS, DNAJC10, RAD23B, KAT7, EXOC4, K7GNK3_PIG, UQCR10, POLR2F, EPHB2, U2SURP, A0A5G2QBT0_PIG, BIN1, FBXO28, SLC33A2, PPP1R2, MYO1A, KLHDC3, USP3, FRS2, LOC100513889, HEPH, ADIPOR2, GLUD1, COX4I1,
TMEM63B, FOXN2, ITPR2, PARP14, GATAD2B, PLTP, RPS9, RTL6, DDX60, IL4R, SLC30A9, MSN, TYMS, REEP3, FHIP2A, RING1, FXYD6, SMPD4, FBXW11, CDC26, CES3, C6, TES, ATG5, CYLD,
COL5A1, SRXN1, PTPRS, CDK4, HMGB1, DCAF1, NT5C2, PDCD11, NAALADL2, TENT5A, CRKL, ARHGEF12, PFKFB3, CPPED1, SLC30A10, CDC73, FZD5, ABCB8, F1SDC8_PIG, CALU, ARRDC4, HADH, CAPZB, SLC3A2, SLA-6,
ATXN2, MROH1, SP1, GOSR2, TADA3, VPS39, ACSS1, ATP6V1E1, STAU2, ATP6V0E1, FOXJ3, APMAP, SFRP1, SCARB1, ACSS2, MMP2, DNMBP, WAC, HIRA, VPS36, TRAK2, ERCC3, SKP2, SOD1, GJA1,
SLC39A7, PRUNE2, VCAN, CITED2, RPS24, LYZL6, TRIM40, GTF2A2, NUP210, CHMP2B, PRRX2, PREX1, LRRC58, DDX17, TSC22D1, PIGR, WBP11, DENND2D, NUP214, LOC100515554, MAPK1IP1L, EIF2A, PIGP, CCL19, SORT1,
CLEC2D, TMPRSS4, AP1B1, ZFP64, PLA2G7, ATP13A3, CHURC1, PLEKHA1, NT5C, CENATAC, ACADS, COL18A1, HERC2, ZBTB7A, LRRC1, FUS, RALY, CPEB2, RAB3D, NMT1, DPYSL2, SLC37A1, PIGT, EIF4EBP1, CAB39,
FYCO1, TMCC3, DOCK1, ZC3H7A, TPST1, OSTM1, CDC42SE1, FNDC3B, SLC30A6, SDF4, RPL10A, PDE4D, ATP10B, ANKRD40, RCOR1, AGPAT2, VIPR1, AHNAK, LOC100513868, CSNK2A2, EIF4A3, DLG5, BCL2L11, IGSF3, NGEF,
ANKRD13C, RPLP1, EYA3, TAF9B, COL3A1, EIF3A, C1QC, GLIPR1, SRRM2, PRPF8, NTAN1, PSMC1, SPPL2A, PDIA6, YWHAQ, BAZ2A, AHR, PARP4, CRAT, SLC29A1, OAF, TFRC, HSP90AA1, RPL32, ITGAV,
COL14A1, SELENOF, TPCN1, H2AC20, GZMB, EIF4E3, MRPL49, SLC35A3, PPT2, CCDC6, SECISBP2L, CXCL12, IL2RG, TWF1, COPZ1, PCNA, SACK1B, TM4SF20, PSMB9, ASB6, PRKCA, SERP1, CDK19, UBE4A, NRM,
EI24, ACSL4, XBP1, GRK3, PRMT5, SKIC2, NAA25, PHRF1, STAT5B, EMC4, OPTN, IQGAP1, ssc-miR-30a-5p, ABR, ATRAID, PLEKHF1, ASS1, CBFA2T2, SGSH, PKN2, UTRN, RNPS1, EIF4G1, CYP51A1, DECR1,
EIF5, CPSF3, TSTD1, PHF11, ARL8B, NUDT7, ZKSCAN1, TOX4, CA2, CNOT2, CEBPD, CCDC88C, TRAPPC4, ATF2, HNRNPAB, PERP, RIGI, CENPI, DISP1, ALDH9A1, ZNF384, TAGLN2, ST14, TMEM98, GREM1,
FMNL2, FAM20B, S100A6, SRSF7, CERS6, MRTFB, SLC25A3, MTCH1, TM9SF3, ATP6V1A, EIF4E, COL6A2, COPZ2, DDIT3, GRAMD1C, WARS1, NBEAL2, IRF3, CDK6, MYLK, ARVCF, VEZT, CYBRD1, C4A, DIAPH2,
CHCHD2, ZFHX3, C15orf48, PPP4R2, CYB5B, RALB, CFB, MID1, ARF6, SCAMP2, BCL9L, MLLT10, KLF13, ACTN1, SORL1, ACVR1, RPS18, BAZ1B, MACF1, CSTF3, CLRN3, CHPF2, PPCS, DKC1, SORBS2,
CDK16, PBX2, A0A5G2QSM7_PIG, OTUD5, USP9X, TNFRSF11A, PNISR, SLC35E3, AURKA, ICA1L, ECE1, PLS3, CORO1C, ADAM19, RNF146, CTSZ, AKIRIN1, PDSS1, DHX16, ID2, APEX1, IFI44, ZC3HAV1, SIAE, OGDH,
ELF1, HEPACAM2, DLST, HBB, RYBP, ODF2, HYAL1, EIF3H, LOC100520273, ATP6V0A2, LPGAT1, LY6G5B, SAP18, CD48, SOS2, RAP1GAP2, TARBP1, ERC1, CAP1, MMP13, PDK3, GLIS3, MPZL1, RPSA, SLC8A1,
ACAA2, SPINT2, DIABLO, WASHC5, PEMT, ANTXR2, DNAJC3, MRPS22, FBN1, LRPAP1, SUCLG1, USO1, DTNA, CNOT8, USF3, EHD1, MAB21L3, CSF3R, SEC62, ANPEP, CDKN1A, VPS4B, MRPL18, ADGRG7, EPRS1,
ZBTB20, ETS2, TAF2, ADH5, MIR1343, ACOT7, FCF1, BBC3, ZFAND2B, KARS1, FGD6, POPDC1, PPP6C, ALDH18A1, PEX19, RNF13, CKM, FBXW4, COQ4, ST6GAL1, LIMD1, USF1, ARPC5L, GOLGA7, SNX5,
STK24, CNTF, UPF3B, IRAG1, CYBB, ELOA, UQCRC1, ARID2, ABHD2, TMEM170A, ST7L, SRSF2, MRPS10, RPRD2, SEC24C, CLIC4, SERPINB2, LPP, CUL3, SEMA5A, CLOCK, SUZ12, CAPN5, GNAI2, NOL4L,
RALBP1, RPL13A, MAPRE1, PPP2R2A, ssc-miR-202-5p, ARHGAP35, EXPH5, RNF10, TAP1, SELENOP, KIAA1671, NR2F2, ARRB1, PSMB3, IPO5, NFS1, GSPT1, CUEDC2, IL13RA1, STX7, VSIG4, CD68, SPINT1, MDH1, HNRNPUL1,
AP2B1, SORBS1, COX7A2, ssc-miR-181d-5p, DPP7, BACE2, SEMA4G, LNX2, ACY1, ANKRD44, AGR2, CCNT2, PES1, BBX, QRICH1, COPS2, SPI1, LOC100522887, DNAJC8, ATG2B, TLE4, PDLIM5, CDIPT, MCOLN2, SCPEP1,
ARNT, NDUFV2, BMP4, GM2A, GLUL, RBPJ, PEDS1, PLXNA1, CYC1, DLG1, FUNDC2, ANKRD52, PDE3A, MAGI3, PIK3R1, SMPDL3B, GIT2, SET, PCSK6, EIF5A, CHMP5, CCT5, CTDSPL, SYNE4, PIGA,
CCNL2, CELF2, LDHB, GOLM2, TMUB1, ITGA10, CFLAR, AHCY, NICN1, UBE2W, CD4, PIGC, CNOT11, PHLDA2, SMARCA2, SLC35A5, ECH1, RPP21, ENO1, RHBDD2, RCC2, BRK1, CARMIL1, JAZF1, DES,
RB1CC1, CDC5L, MET, GPCPD1, CYTH1, BPNT1, LYST, MGAT4A, SEC11A, GOLIM4, FAM76A, IFRD1, A0A287BDP1_PIG, AHNAK2, TRPM7, IL6ST, ALG11, EDNRB, NOP10, RETREG3, ZNF706, CAPZA1, ENDOD1, MEA1, ETFA,
LOC100737768, SRF, CLCA4, FLRT3, SC5D, SARS1, TMC5, TKT, MINK1, MVP, LARP4B, CSTB, NBN, EGFR, ITSN2, DEDD, HYCC2, A0A5G2QKX6_PIG, FAM171A1, VHL, NIPAL1, B4GALNT2, VPS35, DHRS3, SGPL1,
EIF4EBP2, SOX9, STX5, LXN, CNOT6L, SMG7, ANKFY1, KIF2A, MYO7B, BRAF, NQO1, BRD2, STT3B, MAGED1, PLEKHA8, CCAR1, ARHGAP42, FOXN3, AP1G1, SERPINB1, TMEM176B, ANAPC1, TNS1, GINM1, SH3D19,
RHOA, PRKAA1, ORMDL2, CCDC149, UBAP2, DNAJA2, ASH1L, NACA, CSTF1, OR13G1, SNAP23, ANKRD10, VAMP3, ATRN, BDP1, C1QL4, ATG7, C5orf24, EXOC2, PPP2R1B, ITGB1, C7, WIPF2, HMGN4, BIRC6,
MFSD6, ATF7IP, MUC1, FARP1, DUSP18, PCSK7, LRRN4, RNF103, PFN1, PRKAB2, NTN1, NELFCD, SSR3, YAP1, ZBTB17, ZNF148, ACP1, EIF1, RETSAT, ATP6V0C, SUPT4H1, ATP5MC3, NIPSNAP3A, SLC9A8, F1RNZ2_PIG,
RPL34, MCCC2, COX6B1, RAN, GLO1, ZMYND8, HIGD2A, GMDS, IARS2, CCDC71L, SRC, HPSE, SRRT, GBA2, ENTPD1, LOC110255360, ANO6, ANKRD22, NR2C2, GRB2, PSMD1, MIR383, ATAD1, RACK1, PIGB,
PPIE, NUP85, ECM1, XPO7, CCL5, SLC60A1, HCCS, DLGAP4, MTSS2, NUP50, EBF1, FAM102A, CHMP4C, WDR82, CALCOCO2, DYNC1LI2, MEAF6, SMC3, IRF1, PDIA4, SCNN1A, NOM1, ATF7, AFDN, ST3GAL3,
FBXL5, SYNGAP1, DGCR2, SMAD4, BAG5, PIK3C2B, H2AW, SH3PXD2B, VAMP7, CAMK2D, ATN1, RPAP2, ACTR3, IKZF2, TMEM45B, EFR3A, GBF1, SSH3, IST1, SDC2, EXOC1, EIF4A2, CLCN3, MAP3K2, PFKP,
PPA1, ATP6AP2, RBM47, PPP1R12A, MMUT, ST6GALNAC4, GYS1, LOC100736566, RPL24, ERAL1, NDUFS4, ZMYND11, PLPP3, YPEL5, SURF4, APOBEC1, COQ6, FAM135A, PAFAH1B2, GPM6B, NKTR, IRAK1, PSME3, PPP3CB, GNA12,
AGFG1, KANK4, LAMB1, TRA2A, CSF2RB, UBE2N, RIOK3, MTMR11, MECOM, NISCH, OAS2, LOC100624648, FDFT1, PPM1A, INTS12, TMEM33, APH1A, GPR15LG, PNRC1, FBXO11, ZBTB43, PIGU, PEAK1, ARL15, SCYL2,
EPS15, TXNDC5, SYNPO2, DSP, WSB1, ATAT1, TTC9C, MICAL3, MORF4L1, RGS5, IDH3B, ERG, DYNLT1, PPP4R3B, GAB1, IFIT5, NSDHL, SLC25A1, AIFM2, OXA1L, CFI, MANEA, ALG10, RAB27B, SEC63,
TSPAN14, RAB2A, POU2F1, ANG, LANCL2, BABAM1, ULK1, BYSL, CLPTM1, VKORC1, CHIC2, FYRD1, PTPN1, CHMP4A, MLXIP, CSDE1, CBX3, MRPS26, GPBP1L1, CNIH4, FBXO32, DOCK5, MYOF, HHLA2, PRKAG1,
MTARC2, RPS6KA3, DCTN4, CHD2, SRPRB, MYBL2, RBL2, DHX15, PLD3, TXNDC15, TBC1D5, SERPINF1, COL1A2, LOC102158679, RPN1, GANAB, MUC4, DBNDD2, LGALSL, RND3, PRELID3B, PLEKHA3, YWHAG, ZNF207, CERS2,
AGPS, TSN, MAVS, LAMTOR5, NUFIP2, VPS26A, RPL12, MSL3, COX5A, RANBP1, ZAR1, GPR107, GTF2I, TOP1, ATP1B1, TAX1BP1, F8A1, SUMO2, GPANK1, GLT8D1, GPBP1, GALNT1, RBL1, LRATD2, TDP2,
POLR2A, AUP1, DYNLL1, SUPT20H, RB1, R3HDM2, SPCS2, BCKDK, KLHL9, HNRNPA2B1, SQLE, AGT, ABHD17C, KRTCAP2, ACP2, PKIG, TRIOBP, VDR, USP34, UBAP2L, CEBPG, PTPN12, UBE2J1, FUCA1, LOC100524855,
STK17B, SLCO3A1, EPAS1, MED13, RBCK1, TPP2, VCAM1, SNX27, SERPINE1, SERBP1, EMP2, RIDA, UBP1, RNF150, SEC24B, TIMP3, UGT1A6, INHA, POFUT4, FBXW5, UBE2K, LAPTM4B, LRRC20, BMPR2, H3-3A,
DEGS1, KLF6, ENTPD7, PPARGC1A, SLC25A35, HNF4A, CREBBP, THRAP3, SP3, LOC100152428, FAM174B, SSBP4, RAB27A, NAXE, GLYCTK, KYNU, PTPRC, SH3BP2, POLDIP3, CD55, ITGA2, COQ2, UFL1, THRA, ANKRD12,
PSEN1, SCLY, P4HA1, SEM1, VTA1, NRBP1, MTSS1, TAPBPL, MRPS21, MED14, TTBK1, VEGFA, F1SF13_PIG, FBLN1, CCNY, RNF38, UBA1, ARHGAP32, ZNF618, CAPZA2, RPS7, CD2AP, ALG3, ECI2, ISG15,
RARRES2, SLC2A3, ESRP1, GPX4, BTBD3, PNPLA2, COL2A1, PSMF1, VPS28, EFNB2, STAT2, FEM1B, CUL1, VEZF1, CMAH, ZBTB7C, GLTP, MKNK1, CDCP1, ALAS1, ABLIM1, CAMK2G, PGAP1, ITSN1, A0A5G2R0P8_PIG,
MED12, IRAK4, EIF3L, DUSP11, ZNF652, GOLGA4, TLR2, COPB2, SLC38A2, KANSL1, CLDND1, IDH3G, ZEB2, SRP72, ABCF3, PPM1B, RTF1, TLR8, PIP5K1A, CLDN3, I3LBH4_PIG, ACLY, PSME2, WWP2, PICALM,
TRAM1, SCD, ACVR1B, KAT6B, UBXN4, MRPL17, CCT2, CYP3A22, TAF1, CCDC50, FCER1G, ADAM9, CNPPD1, MAPRE2, VMP1, NCEH1, IDE, TMPRSS2, ADGRG6, LRBA, ANXA5, CA12, PLK1, PRCP, OAS1,
RHOU, CDKN2B, FAM53B, DUSP1, DDR2, TRRAP, ZC3H13, TMEM41B, RBM8A, IGF1R, COX17, SYNCRIP, KPNA3, TXNRD1, REXO2, FOXK2, KIFBP, EP300, PCLAF, MIR181A-1, GLYR1, JPT1, ZMAT2, STAT5A, DPT,
LPIN3, C12orf4, ZNF644, IRF9, RAB9A, LAMTOR3, WASF2, PRDM2, PPIL3, SERINC1, HIF1AN, ABHD12, FAXC, ZDHHC6, ZHX1, CHMP2A, ADCY9, DUSP16, COQ10B, SRSF3, IFNGR1, MGAM2, LITAF, CLDN4, RRBP1,
STYK1, BROX, TOM1L1, FKBP10, SBNO1, ARL6IP1, MEX3C, SERTAD2, TMED2, PLPP1, HMGCS1, SUCLG2, CASP3, RPL7, CEBPZ, RDX, HNF1B, NSF, HDDC3, PCOLCE, ETS1, CNN3, LCLAT1, ARHGEF17, RALGAPA1,
CYP2A19, MYD88, PTGES2, LIN7C, B3GALT2, CDS1, STAM2, IDH3A, BCAT2, TCF7L2, ZZEF1, CIB1, AGPAT1, DCTN5, PYGL, UBE2H, MORF4L2, CEACAM18, YIPF1, GMFB, ATP8A1, TRPA1, EMP3, BAIAP2L1, NOS2,
ARFGEF2, PPIG, PIM1, COX7A2L, PAPSS2, FZD4, GNG2, ITPK1, HMBOX1, FAM3C, HOOK3, PCYOX1, ARRB2, PRNP, HUWE1, SYAP1, PLP2, PRSS36, PARP12, RBMS2, ZFP36L2, HACD3, FBXO21, UCHL5, TLR4,
TTC13, GLG1, FERMT2, AIMP1, HSD17B12, ACO1, DERL1, TRAPPC6B, DCP1A, KCNMA1, CTSC, LOC100624650, YWHAH, SLC14A1, BTRC, GLIS2, HECTD1, STX17, UBLCP1, ANKIB1, TGM3, MSMO1, MBNL2, PRKD3, CD3D,
RPS8, LYZ, PA2G4, TUT4, RTCB, TCF4, UQCRFS1, SETX, C2, MSRB3, NCOA6, H2AC12, PREP, EXOSC7, SARAF, HHIP, TXNDC11, CPNE1, LOC102165761, NME1, RAPGEF1, SVIL, NID1, IGF2R, EWSR1,
SLC9A1, YBX1, WDR13, RC3H2, DNASE1L1, OXSR1, RPL14, INPP4A, ARPC4, NCOA1, LOC100518170, CEP85, TOMM22, RDH11, RAB40B, HIGD1A, ASCC2, COL6A5, MYO10, ZYG11B, PUM1, SSH1, PAPOLA, CMTM6, MIER3,
ATP1B3, GALE, DENND1A, MARCHF5, SPAG9, SEC23IP, PIK3AP1, LMO7, CD53, RAB11A, RUFY2, FOXO3, PHIP, C16orf72, SOCS3, FNBP1L, UGGT1, TPX2, INO80D, CACUL1, FGFBP1, SLC12A6, RBBP7, CST3, NHERF1,
FGFR1OP2, CCT7, MALT1, PRELP, TYROBP, PAFAH1B1, HNRNPC, MCM2, NCK1, SLC25A29, PRRT3, COPG1, HSPE1, PPP1R15A, ATP5F1A, SPRED1, PUS1, FGL2, ACTR10, CLUH, BCAS1, C1orf210, DAD1, PRORP, CCDC186,
TEX261, SLC1A5, TFG, LMBRD2, SH3KBP1, IDS, DDR1, CAPN15, INSIG1, MAX, MADCAM1, ELOVL1, UVRAG, RAB1A, HACE1, LMNA, IBTK, ZC3H15, UBE2Q1, AMD1, MYADM, MINPP1, NOX1, HNRNPDL, SAP130,
REV3L, ZDHHC16, QKI, EZR, ARSA, CABIN1, TRIM9, PSMB6, N4BP1, PRR14L, STAT1, MARF1, ATF4, ITGA3, SPRED2, HSD17B4, YEATS2, CD86, RAB5A, SMIM11, GPA33, KPNB1, ASCC3, COPG2, XPNPEP1,
ANKRD9, NOTCH2, TM7SF3, BCLAF1, XPO1, OTULINL, B3GALT5, CTRC, HOXA10, ARG2, SND1, EIF3K, RABEP1, PRRT1, SKA2, WIPF1, SH3BGRL2, ENPP4, ELF3, STAG2, HECTD2, CDC45, LSM1, NCKAP1, PSMA4,
PTAR1, SLC22A23, NDRG1, CNOT9, SLIRP, MIR370, SETBP1, PPIF, VSIR, PPIA, CTSS, PHYH, SRPX, PI4KA, BCAS3, SZRD1, HDGF, IRF2, EHHADH, NDFIP2, MTDH, RAE1, SH3GLB1, LOC100152536, IL1A,
ACADVL, CHCHD3, CRIM1, EIF6, LAMC1, ACBD3, ENPP1, PTPN11, NFE2L1, PPP2CB, STIL, DTD1, PPT1, HSPD1, NEDD4L, BRD4, MTMR2, PABPN1, LOC102159861, ECE2, TAB2, BAIAP2L2, LIX1L, ANKRD13A, PDE9A,
FMOD, DOCK8, BNIP3L, FAR1, SETD7, TRARG1, CCT8, TMEM248, SPATS2L, DYNLL2, MBD2, DHDDS, FA2H, C5orf51, CTTNBP2NL, LOC100155572, CMPK1, SEPTIN7, SERPINB9, CNOT7, SGPP2, RILPL1, LDB1, ERGIC2, DIMT1,
FIP1L1, TMEM70, CXADR, PANK2, RPS5, COX5B, AAR2, CDK9, LOC110257159, C9, SMARCA5, HM13, KLHL28, SREBF2, RPS6KA1, SLPI, IGBP1, ADGRE5, POPDC2, TBXAS1, LRRC28, TSC1, MCU, ABI3BP, CLPX,
CREG1, A0A287B6B5_PIG, IKBKE, POF1B, GID8, EMSY, ATP6V1B2, ADGRL2, HMGCS2, TPI1, DDX3X, IGFBP7, ERP29, DNAJC1, PTEN, TAOK1, STX16-NPEPL1, SEC24D, TEAD1, CENPM, ERGIC1, MYO6, PBX1, AIF1, NAAA,
NABP1, TWSG1, UHMK1, F1RXG7_PIG, SEC23A, NLRC5, ANTXR1, LAPTM4A, TIPARP, MIR574, PDE6D, NAB2, UBE4B, CD109, UBN2, MTCL2, SDC4, UBE2L3, MIEN1, LPAR1, CLIC5, TRAK1, TSLIG3A, PDZD8, SZT2,
NUCKS1, ZBTB44, MATN4, CHMP3, RRAGA, NDUFV3, PITPNA, H2AZ1, VTI1A, LOC100127131, PCYT1A, MED28, ZDHHC9, WBP1L, GALNT7, BRI3BP, RSF1, TMEM68, WNK1, TRPC4AP, DHX32, MIF4GD, NPTN, COG6, MBOAT2,
ATP9A, NBEAL1, ARMH3, NCOA3, TOP2A, CXCL16, PSME1, NAA60, COPS4, NDUFS2, ZNF800, METAP2, SYTL2, ZNRF2, COPS3, C5, GGN, FBXO8, CCNB1, SFT2D1, SRSF1, AREL1, UBL5, CLINT1, PLIN1,
STOM, LRCH1, PRKAR1A, ZFAND3, TP53INP1, DESI2, DPAGT1, RANBP9, CHRDL1, TCF25, JTB, DNAJB11, STT3A, SERTAD3, A0A286ZS34_PIG, FBRSL1, MAN1A2, USP25, FH, MXI1, PIK3C2A, KRT18, SMU1, GNAI1, SLC44A1,
PGM5, NDUFB8, MICU2, LRRC47, MOB1B, NUDT4, SEC31A, CCT3, PCBP1, GALNT12, BHLHE40, SLC25A24, TRADD, TRA2B, PRTFDC1, ARPC5, ATF6, MTMR1, FAF1, ABCC3, CYFIP2, CPNE3, ATP5F1E, TEP1, NDUFA9,
MIR195, FADS6, MEF2A, CLK2, SLC50A1, CCT4, RAB7A, NEO1, DAB2, CORO2A

Genes annotated directly: confidence 3, Array (249):
ATP5F1B NFAT5 SLC4A4 MUC13 SPINK4 GNAS ARF1 HSP90B1 ATP8 AOC1 TNFRSF1B ESD FCN2 FABP1 RPL8 CAV1 LOC100621389-5 SLC26A3 GAPDH DDOST ADD3 PDIA3 BCL7C GPI PTBP3
SON ACTB SLA-2 ANXA11 ITM2B OLA1 UBD SLA-DMA PTP4A1 LOC100154071 ND2 ATG4A FRYL NUDT3 MAOA HNRNPF MYL9 FKBP1A SF3B1 ABHD16A RPS3 PPARG PSMB4 TSC22D3 FCGRT
SDHA SLC25A5 ACTG1 GOLPH3L RNF4 EPB41L4B DYNLRB1 TGFBR2 PCBP2 PNRC2 MYO1D JOSD1 MIR328 HTRA1 SQOR UBA3 IGF1 TRIP12 SDHB SRI TMBIM6 TSPAN1 MDH2 RBMX PRRC2C
ND4L EIF4G3 AKR1A1 ARCN1 RPS6 PI3 JAK1 CCDC25 LGALS4 ND3 F1STV2_PIG SRPRA ARPC2 CALM1 ND1 LGALS9 CDC42 ANXA2 ATP5MC1 COL6A1 HLA-DRA IGF2 RPL19 LOC100737113 RPL4
BAG6 COL6A3 CLCA1 HSPA8 USP7 LUM ITM2C PRDX1 EIF4H TAGLN MUC2 ADAMDEC1 PAK2 F11R GABARAP B2M EEF1A1 COX2 FN1 MYL12A TUBA4A ACTR2 LOC100158121-2 PGK1 HNRNPA1
ATP5IF1 ssc-miR-10a-5p APP REG4 CAPN2 SSR2 PLS1 HSP90AB1 IDH2 YWHAB DCN SLA-DRB1 UGDH GSR CCND2 C1QB KMT2E GPX2 GNA13 CD47 ssc-miR-499-5p VIM CD164 PPP1CC ACTA2
TXNIP TLR3 ATP2A3 CSNK2A1 MBNL1 ETV6 SLC44A4 ATP1A1 ND4 LGMN BSG PTMA HIF1A SPARC CNGB1 B4GALT5 SAT1 TMSB10 SDCBP CYTB PLOD2 LARP1 PRKAR2A LOC100519675 SRGN
RPL5 RTN3 YWHAZ BPI SPARCL1 HSPA5 CA1 FHL1 DDX39B LGALS3 ATP2B1 GUCA2B LGALS8 PSENEN LAMP2 CD9 GHSR TUBB OLFM4 ACTG2 LOC100524999 ANKRD17 AHCYL2 LOC100512873 GET4
ATP6 DUOX2 MLEC MYH11 IGFBP5 CFL1 HNRNPL SEL1L MAPK1 LIMA1 TMSB4X VCL MXD1 G3BP1 JCHAIN KLF5 HIPK1 KRT20 CKMT1A A0A286ZUD7_PIG ND5 SLA-DQA A2M TMEM59 FAM3B
PKM TMED10 TMEM9B APLP2 ATP5MC2 LPCAT3 ISG12(A) ERP44 FTL COX6A1 MAL2 RAB10 RPS12 KRT8 SLC31A1 UBB CHP1 CTSH RPS4X COX3 DAZAP2 B4GALT1 COX1 NFE2L2

Term: colon
The part of the large intestine that extends from the cecum to the rectum.
Identifier: BTO:0000269
Parent terms: part of large intestine; part of colorectum
